Set: teratocarcinoma cell
Species: Homo sapiens
Database: Harmonizome dataset TISSUES Curated Tissue Protein Expression Evidence Scores
Description: A malignant tumor cell of the testis composed of teratoma and embryonal carcinoma. (BRENDA Tissue and Enzyme Source Ontology, BTO_0000223)
Set type: tissue
Association: protein-tissue associations by integrating evidence from manual literature curation
Measurement: association by literature curation

Genes (580):
ABCA5, ABHD16A, ACOT13, ACSS3, ADAT1, ADNP2, ADO, ADPGK, AEBP2, AGAP1, AIF1L, ALG1, ALPK2, AMOTL2, ANKRD13C, ANLN, ANO10, ANXA11, AOPEP, AP5M1, APOBEC3G, APPL2, AQP11, ARFGAP2, ARHGAP17,
ARHGAP8, ARHGEF10L, ARHGEF40, ARL14EP, ARL8B, ASB3, ASCC2, ASF1B, ATAD3A, ATF7IP, ATF7IP2, ATMIN, ATOSB, ATP6AP2, ATXN7L3, BABAM2, BCL2L11, BCL2L13, BCLAF3, BEAN1, BMP1, BRCC3, BRD9, BTBD2, C19orf12,
C3orf18, CACFD1, CACHD1, CALCOCO2, CAMKV, CAPN14, CARMIL1, CCAR1, CCDC14, CCDC25, CCDC66, CCDC9B, CCSER2, CD302, CD46, CDK5RAP1, CDK5RAP2, CEMIP2, CENPQ, CEP57, CEP63, CEP70, CEP72, CEP76, CEP85,
CFAP410, CHAMP1, CHCHD4, CHFR, CHID1, CHRM3, CHST14, CHST4, CIP2A, CLDN2, CLDND1, CNDP2, CNNM2, CNNM4, CNST, CNTNAP3B, CNTROB, COA7, COASY, COLGALT1, COPG1, COPS4, COPS7B, COX18, CPE,
CPEB1, CPSF7, CPXM1, CPZ, CSMD2, CTDSPL2, CTTNBP2NL, CTU1, CUL4B, DCAF13, DCLRE1B, DCP1B, DDX27, DDX31, DDX52, DEDD2, DEPDC1, DGLUCY, DHDDS, DHRSX, DHX30, DHX32, DNAAF19, DNAJC10, DNAJC11,
DOCK10, DONSON, DPH3, DPPA4, DRAM2, DTL, DTNA, DTX3, ECT2, EGF, EGFL6, EHMT1, EIF4ENIF1, ELAC2, ELMO2, EMD, ENAH, ENPP2, EPC2, EPHX4, EPM2A, ERBIN, ERCC6L, ERMARD, EXD2,
EXOC7, FADS1, FAM174B, FAN1, FANCD2, FANCI, FANCL, FAR2, FASTKD2, FBLIM1, FBXO11, FERMT1, FGFBP3, FGFR1, FIZ1, FKBP10, FLRT3, FOCAD, FRMPD2, FRRS1, FSCN1, FYTTD1, G2E3, GALNT14, GDPD5,
GEMIN5, GIGYF2, GLMP, GLT1D1, GLT8D1, GNAI2, GOLM1, GPR161, GREB1L, GSPT2, GTF2A1L, GUF1, GZF1, HAT1, HAUS2, HAUS6, HDGFL3, HEATR5B, HESX1, HHAT, HHIP, HHLA1, HIKESHI, HP1BP3, HS6ST2,
HSD17B11, HSP90AA1, HSPA9, HYCC1, HYDIN, INTS10, INTS3, INTS8, IPPK, IQGAP2, ISYNA1, ITM2C, ITPRIP, IWS1, JAKMIP1, JKAMP, JPT2, KANSL1, KDM4D, KDM5B, KIAA1586, KLHL12, KLHL20, KRI1, LARP1B,
LAS1L, LDLRAD3, LEFTY1, LEFTY2, LEPROT, LIN28A, LIN28B, LMAN2L, LMBR1L, LMF1, LONP2, LPCAT1, LRRCC1, LRSAM1, LRTOMT, MAP3K12, MAP3K15, MAP3K2, MAP7D1, MAP7D2, MAP7D3, MARVELD3, MASP1, MBOAT2, MCM9,
MED24, METTL13, METTL2A, METTL5, MGA, MGME1, MIA2, MIB2, MIEF2, MIMS2, MMP2, MMS19, MPP4, MPPE1, MRM3, MRPS30, MRPS35, MRTFA, MSRB3, MSTO1, MTG1, MTHFD2L, MTMR14, MUL1, MYADM,
MYEF2, MYO1C, MYRIP, N4BP2, NAA60, NANOG, NASP, NCAPG, NDC1, NDRG3, NECAP1, NELFCD, NFASC, NIBAN1, NMRK2, NOC3L, NPL, NRXN3, NSD3, NT5DC2, NTMT1, NUBP2, NUBPL, NUDT9, NUP54,
NXN, OGFOD1, OLA1, OLFML3, ORAI2, OSBPL6, P3H1, P3H2, PACC1, PAK4, PAQR3, PAQR4, PARP14, PARP6, PBRM1, PBX3, PCID2, PCSK9, PCYOX1L, PDXDC1, PELI1, PHF21A, PHF8, PIGG, PIGZ,
PLA2G15, PLCE1, PLEKHA5, PLEKHG5, PLGRKT, PLPP7, PNPLA3, PNPO, PNPT1, POLR3B, POLR3E, POM121, POT1, POU2F1, PPP3CB, PREX2, PRKCI, PRKCZ, PRMT6, PRPF6, PRRT2, PRXL2B, PTCHD1, RADIL, RAN,
RASGEF1B, RASL10B, RBBP8NL, RBM15, RBM26, RBM28, RBM8A, RCOR3, RDH13, REC8, RFWD3, RGMA, RHOT1, RIC1, RIC8A, RIC8B, RITA1, RLIM, RMDN3, RNF121, RNF122, RNF146, RNF149, RNF20, RNF207,
RNF40, RNF43, RNFT2, RPAP1, RPF1, RPRD1A, RRP9, RTEL1, RTTN, SBNO1, SCAMP5, SCAND2P, SCAP, SCLY, SCYL1, SCYL2, SDF4, SEC61A1, SENP2, SEPTIN11, SERBP1, SETX, SFXN1, SH2B1, SHISA5,
SHQ1, SIN3A, SIRT6, SKA2, SLC10A7, SLC25A25, SLC25A29, SLC25A36, SLC27A3, SLC29A4, SLC2A6, SLC30A5, SLC35B4, SLC35E1, SLC38A1, SLC38A2, SLC38A7, SLC39A6, SLC44A2, SLC7A3, SLCO1A2, SMC2, SMC4, SMG9, SMIM15,
SNAI1, SNAPC2, SNAPC3, SNIP1, SP140L, SPATA33, SPEN, SPPL2A, SPPL3, SPRTN, SRBD1, SSR1, SSU72, ST8SIA1, ST8SIA5, STK10, STON1, STON1-GTF2A1L, SULF1, SV2A, SYNE1, SYT6, TANGO6, TBC1D10B, TBC1D31,
TBCCD1, TCF4, TCTN2, TCTN3, TENT5A, TEPSIN, TERF2IP, TFAP2A, TFCP2, THAP3, THEM6, THOC6, TICRR, TIGD1, TIMCC, TINF2, TLCD4, TMEM123, TMEM184B, TMEM184C, TMEM209, TMEM215, TMEM38B, TMEM87A, TMEM87B,
TMEM9, TMLHE, TMPRSS7, TMTC3, TMTC4, TMX1, TMX4, TNFRSF1A, TP53I13, TRAPPC8, TRAPPC9, TRIM11, TRIM68, TRMT10B, TRMT1L, TRMT2B, TRPC6, TSEN2, TSPAN12, TSPAN4, TSR1, TTLL5, TUBGCP4, TUBGCP5, TWF1,
TWSG1, TXNDC11, TXNDC15, TYW1, UBE2D2, UBR7, UIMC1, UNC5B, UNC79, UNC80, UQCC1, USP16, USP40, USP46, VASH2, VAX2, VIRMA, VPS13A, VPS35, VPS36, VPS8, VWCE, VWDE, WARS1, WDR44,
WDR48, WDR75, WFIKKN1, XPO5, YY1AP1, ZBED1, ZC4H2, ZCCHC17, ZCCHC4, ZDHHC12, ZDHHC13, ZDHHC15, ZDHHC7, ZDHHC9, ZFP64, ZFP82, ZKSCAN7, ZNF25, ZNF253, ZNF3, ZNF329, ZNF335, ZNF382, ZNF407, ZNF497,
ZNF549, ZNF554, ZNF559, ZNF560, ZNF574, ZNF582, ZNF587, ZNF626, ZNF627, ZNF649, ZNF658, ZNF669, ZNF670, ZNF672, ZNF680, ZNF689, ZNF701, ZNF75A, ZNF778, ZNF784, ZNF791, ZNF835, ZNF84, ZNF843, ZRANB3,
ZSCAN10, ZSCAN18, ZWILCH, ZXDC, ZZEF1
